# ZNF646 (zinc finger protein 646)

Organism: Homo sapiens
Source: TransmiR v3, ChIP-seq

Level 1: binding at a predicted promoter (36):
- hsa-mir-4785
- hsa-mir-6770-3
- hsa-mir-4793
- hsa-mir-3180-2
- hsa-mir-12136
- hsa-mir-3648-2
- hsa-mir-597
- hsa-mir-3670-2
- hsa-mir-661
- hsa-mir-4728
- hsa-mir-613
- hsa-mir-4442
- hsa-mir-6770-2
- hsa-mir-568
- hsa-mir-3180-1
- hsa-mir-3180-3
- hsa-mir-10396a
- hsa-mir-4796
- hsa-mir-7-3
- hsa-mir-6511a-2
- hsa-mir-4477a
- hsa-mir-3670-3
- hsa-mir-6511a-1
- hsa-mir-3670-4
- hsa-mir-1181
- hsa-mir-3670-1
- hsa-mir-6809
- hsa-mir-3191
- hsa-mir-3605
- hsa-mir-3132
- hsa-mir-6770-1
- hsa-mir-12114
- hsa-mir-582
- hsa-mir-608
- hsa-mir-1302-3
- hsa-mir-26a-1

Level 2: binding at a promoter supported by high-throughput data (6):
hsa-mir-3139, hsa-mir-326, hsa-mir-3655, hsa-mir-6818, hsa-mir-6866, hsa-mir-8063
